Organism: Drosophila melanogaster
Source: FlyEnrichr library GO Biological Process GeneRIF Predicted zscore
Set type: genes predicted for the term from their co-expression with genes already linked to it

Genes (112):
Act42A, AGO2, Akt, aop, Apc, Arf1, aux, babo, blanks, C3G, Cdc42, CG3251, cindr, cnk, cora, cpa, cpb, CrebB, Csk, CtsL1, Cul4, Dark, Deaf1, dos, Dp1,
drk, E2f1, egr, emb, ena, ens, Exo84, Ge-1, Graf, HDAC4, hep, Hipk, Hrs, ImpL2, Jra, kibra, kuz, l(2)gd1, loco, Madm, Map205, MAPk-Ak2, mbf1, mei-41, Mo25,
Moe, mop, msps, mst, MTF-1, Nsun2, Opa1, Pak3, Pat1, Patj, pds5, Pi3K92E, pigs, Pngl, pnr, pnt, PPO3, Prosap, Rab11, Rab35, Rac1, Rala, raw, RhoGAP18B, RhoGEF2,
Rip11, RNaseZ, robo1, RtGEF, S6k, Sar1, Sara, sau, scaf, scf, scra, Sec6, sktl, SMC1, spg, spi, sqh, SREBP, stac, Stam, step, Strica, sw, Swip-1, Tbce,
Tis11, trc, trr, ush, Vang, Vps16A, wge, Xbp1, Xrp1, yata, yki, zfh1

Gene set: regulation of protein serine/threonine phosphatase activity (GO:0080163)
